PFOCR Pathway Figure Associations 2024
Organism: Homo sapiens
Source: Harmonizome
Sets of genes/proteins extracted from pathway figures in research publications using optical character recognition, updated for 2024

PMC11015576__F8: CGAS, HMGB1, IRF3, PREX2, TBK1
  PREX2 contributes to radiation resistance by inhibiting radiotherapy-induced tumor immunogenicity via cGAS/STING/IFNs pathway in colorectal cancer (Pathway Figure Optical Character Recognition, )
PMC11252768__F8: GLI1, HMGCR, SMO, SUFU
  Working summary of the study (Pathway Figure Optical Character Recognition, )
PMC10419312__F3: CTNNB1, IL33, S100A4, SMAD3, SMAD4, SMAD7
  Agents to target macrophages in CTD-ILD (Pathway Figure Optical Character Recognition, )
PMC11050262__F14: APAF1, BAD, BID
  Cytotoxic effect of cisplatin on the HT-29 cell line based on gene expression and pathway analysis (Pathway Figure Optical Character Recognition, )
PMC2844927__F3: FAAH, TRPV1, TRPV4
  Routes of interaction between epoxyeicosanoid and endocannabinoid signaling pathways (Pathway Figure Optical Character Recognition, )
PMC2100342__F3: LTBR, REL, RELA, RELB, VCAM1
  Activation of NFKB via the classical and the alternative pathway (Pathway Figure Optical Character Recognition, )
PMC11048239__F1: ARC, BDNF, LYN
  Flux-independent signaling pathways activated by AMPARs in neurons (Pathway Figure Optical Character Recognition, )
PMC2311419__F1: CCND1, CDC25A, WEE1
  P. gingivalis accelerates gingival epithelial cell progression through the cell cycle (Pathway Figure Optical Character Recognition, )
PMC3205232__F1: DCP2, DCPS, NUDT16, RAI1
  A brief survey of mRNA surveillance (Pathway Figure Optical Character Recognition, )
PMC11010822__F7: CCND1, MTA1, MTOR
  MTA1/mTOR pathway in prostate cancer (Pathway Figure Optical Character Recognition, )
PMC10035050__F6: ACACA, DGAT1, FASN
  Sodium acetate regulates milk fat synthesis through the activation of GPR41/GPR43 signaling pathway (Pathway Figure Optical Character Recognition, )
PMC10152798__F5: WNT11, WNT4, WNT5A
  HDAC inhibitors on neuroblastoma SH-SY5Y cell differentiation into mature neurons via the Wnt signaling pathway (Pathway Figure Optical Character Recognition, )
PMC11206395__F3: BDNF, CAT, IL11
  Therapeutic mechanism of polyphenols for anxiety disorder (Pathway Figure Optical Character Recognition, )
PMC2733082__F2: IRF1, JAK1, JAK2, STAT1
  InterferonG signaling pathway and mutations in its components found in human uterine leiomyosarcoma (Pathway Figure Optical Character Recognition, )
PMC10778207__F4: GRB2, MTOR, RHOA, SRC, STAT3
  Src intracellular signaling pathway and various cellular processes controlled by each pathway (Pathway Figure Optical Character Recognition, )
PMC1852238__F1: ABCB1, ABCC1, ABCG2, GPX1
  Role of the glutathione pathway and ABC-transporter family in drug elimination and defense from ROS-mediated oxidative stress (Pathway Figure Optical Character Recognition, )
PMC11215755__F1: PDPK1, PTEN, RHEB, TSC1, TSC2
  PI3K pathway in non-malignant cells and cancer (Pathway Figure Optical Character Recognition, )
PMC2822975__F1: EGFR, MTOR, PTEN, TRADD, TSC2
  Asbestos has pleiotropic effects on cell signaling pathways (Pathway Figure Optical Character Recognition, )
PMC1949901__F1: C3, FAS, PC
  Current understanding of the pathways of fatty acid synthesis which are known to occur within the Brassicaceae (Pathway Figure Optical Character Recognition, )
PMC10454700__F3: BMP2, CTNNB1, HDAC1, LRP5
  Molecular Regulatory Mechanism in Multipotency and Differentiation of Wharton’s Jelly Stem Cells (Pathway Figure Optical Character Recognition, )
PMC11121637__F4: DUSP7, FOSL1, ITGB4, PEA15
  FOSL1 in promoting drug resistance and radio resistance (Pathway Figure Optical Character Recognition, )
PMC2675030__F3: IL21R, IL23R, RORA, STAT3
  Steps in the generation of Th17 cells (Pathway Figure Optical Character Recognition, )
PMC10746942__F2: CTNNBIP1, EZH2, ME3, SP1
  The function of SAMMSON in different cancers (Pathway Figure Optical Character Recognition, )
PMC2684867__F1: CDH1, HGF, LRP5, LRP6
  VHL Loss of Function and Its Impact on Oncogenic Signaling Networks in Clear Cell Renal Cell Carcinoma (Pathway Figure Optical Character Recognition, )
PMC11119514__F1: BMP2, RUNX2, SMAD1, SMAD5
  RDNVs reverse osteoporosis by potentiating osteogenic differentiation of hBMSCs via targeting estrogen receptor A (ERA) signaling (Pathway Figure Optical Character Recognition, )
PMC10610499__F3: MYD88, TLR4, TRAF6
  Liver manages a complex antigenic load from the blood, relying on immune tolerance mechanisms and mainly LPS tolerance (Pathway Figure Optical Character Recognition, )
PMC11006979__F2: CDK8, CDK9, SMAD4, STAT1
  Unveiling the impact of CDK8 on tumor progression: mechanisms and therapeutic strategies (Pathway Figure Optical Character Recognition, )
PMC10232107__F2: CASP3, NOS3, PPARG, SRC, TNF
  Compound-gene targets-signaling pathway network of the eight phytochemicals related to neuroinflammation (Pathway Figure Optical Character Recognition, )
PMC2193446__F7: PAK1, PI3, RAC2
  The hypothesized biochemical pathway responsible for the hyperproliferative phenotype of Nf1 +/- mast cells in response to SCF (Pathway Figure Optical Character Recognition, )
PMC2435603__F8: CDC42, GRB2, NGF, PDK1
  Potentiation of Nerve Growth Factor-Induced Neurite Outgrowth by Fluvoxamine: Role of Sigma-1 Receptors, IP3 Receptors and Cellular Signaling Pathways (Pathway Figure Optical Character Recognition, )
